# ZNF530 (zinc finger protein 530)

Organism: Homo sapiens
Source: ChEA3 tissue library, all tissues
Content: genes co-expressed with the factor in samples of this tissue

Co-expressed genes (300):
ZNF440, RANP4, ZNF804A, ZNF606, DPYD, RP11-153M3.1, ZNF772, DPY19L3, ZNF879, KLF3, QRFP, SNRPGP9, RPL18P10, EEF1A1P32, ZNF486, ZNF473, DOCK1, RP11-173A8.2, ZNF665, NUP54, MN1, ZNF214, ZSCAN2, ZNF84, RPL31P58,
RAB28P5, ZFP62, ROBO2, AC213203.1, SNRK, CTC-498M16.3, MRPS31P2, ADD2, VN1R83P, TAF2, TMEM167A, NKAIN2, HTN3, FCHO2, RP4-614C10.1, VCF2, KCNQ3, NOLC1, AP004290.1, PLCB1, ANK2, CNOT7, CADM2, TULP3, ZNF815P,
RP11-76E16.2, OR7D2, SNTG2, TCF23, FRMPD4, PRICKLE2, RP11-286N22.8, TOX3, SLC30A7, HTN1, UBXN2A, LDHAL6CP, DCAF5, AOX2P, CEP192, RP11-545E8.1, AC004076.7, AF241726.2, SLA, TEX35, AL365202.1, ZNF92, RPL35AP32, AP002962.1, INSL6,
EIF1AD, MLLT11, UGGT2, ANKRD20A19P, DBR1, ZNF723, ZNF385C, CCDC66, ZPBP2, C2orf92, CCDC122, AP003068.18, ASMT, UTY, AC025335.1, CNTNAP3B, HTRA4, ZNF500, DHRS4L1, C3orf70, ZNF37BP, KIN, ZNF506, RP11-744K17.3, NEK1,
HNRNPA1P76, ZNF549, COA1, SUCLG2P4, DPYSL2, USHBP1, SESN3, OLA1P3, ZBTB8B, CATSPERD, TIGD1, METAP1D, AP4S1, TASOR, RP11-307A17.2, SCART1, TBP, RP11-687F6.4, OPRD1, THAP12P9, ZNF471, CTD-3035D6.1, ERC2, FBXW12, SRSF6,
RBM41, ANKLE1, CHIA, LINS1, ASPA, KCNJ14, ZNF714, AL138479.3, RP11-242D8.3, NDUFAF6, RP11-74M13.4, CFAP69, LLPH, NXNL2, RPAP2, FAM76A, DNAH10OS, SPATA6L, RP11-462B18.1, AF196972.3, CTD-2554C21.2, POU5F2, CALM1P2, ENO4, ZNF583,
ARMC8, ARHGAP28, MGA, ADRA2A, HTR1D, OTUD7B, RP11-455G16.1, XRCC2, FRK, EFCAB6, RP1-76C18.1, SHPRH, RP11-123C21.2, PRKY, RP11-597G23.1, ZNF776, POLK, WHAMMP3, SRD5A1, ZC3H11D, ZNF527, GRPEL2, ZFP30, DPY19L2P2, SETMAR,
PDE6A, TSLIG3C, OTUD6A, CYP3A5, TSPAN5, ARL9, PCDHGA8, SPRYD4, FAM227A, RP11-169L17.3, C2orf81, ZC4H2, HELB, RP11-567M21.3, SEPTIN7P3, SAG, PCDH11X, RP11-44F14.1, HCAR1, RP5-1053E7.3, DUSP12, SLFN12L, GSTO2, NKAP, PARP2,
ZNF891, POLN, KRT8P30, PLXNA4, ZNF286A, CFAP74, KIAA2012, KCNV1, RPL7AP30, FHIP2A, CCP110, CTD-2568A17.1, EPPIN, EFR3B, CNBD1, TPH2, LHFPL5, POTEC, GLB1L3, FHDC1, GABPB2, CRPPA, CNR2, DPY19L2P4, FAM106A,
CCDC169, RP11-10O17.1, AC002429.5, AC008565.1, PDCD6IPP2, METTL22, AMER2, RP11-480I12.9, RP11-111M22.2, FAM111B, RP5-1000K24.2, CA5A, ZNF781, SGF29, RP11-420A21.1, TIAM2, ZDHHC15, AC156455.2, CTD-2623N2.3, PDE6G, ATXN1, SGSM1, PCF11, RP11-383G10.1, FLJ42102,
RP11-90O23.1, RP11-133L14.2, PSMD12, SKA1, ST3GAL6, NUP50, GS1-124K5.7, ZNF425, ABCB9, RP11-117N2.2, RP11-419N10.5, CLEC1A, ORC4, ZNF789, PCDHA4, MFN1, NANOGP1, MRLN, ZNF674, RPP14, GLIPR1L2, AC016712.1, SLC14A2, RP11-140L24.3, AGBL4,
RP11-153M7.3, ZNF431, OVCH1, HTR4, RP1-223H12.5, FBXO48, FGD6, KCNE4, ZNF8, RP11-700F16.2, ST8SIA1, ASCL4, EML6, PPP5D1P, SLC25A17, ADAM1A, DRC8, FOXO3B, CATIP, ZNHIT3, TRMT10B, C17orf75, PTCHD1, NOPCHAP1, SLC22A25
